lethal - all die before end of P-stage
Drosophila melanogaster, FlyBase phenotype annotations (phenotypic class, or the anatomical structure affected)

A phenotype of a population that is the death of all animals in that population at some stage or stages prior to eclosion from the pupal case (the end of the P-stage).

Identifier: FBcv:0002000
Synonyms: lethal - all die before end of pharate adult stage
Parent terms: is a lethal
Child terms with annotated genes: lethal - all die during P-stage (64); lethal - all die before end of pupal stage (2544)
Aspect: phenotypic class
Further genes annotated only to more specific terms: 2391

Genes whose perturbation gives this phenotype (312):
- l(1)G0356: l(1)G0356<G0356>
- l(3)PL13: l(3)PL13<PL13> (recessive) PMID:16749923
- l(3)S023809: l(3)S023809<S023809> (recessive) PMID:9409831
- Uvrag: Uvrag<B7> (recessive) PMID:24554766; Uvrag<GS17330> PMID:24554766
- plx (pollux): plx<MI02460> PMID:27585844
- Ubx: Ubx<HC174B.FRT> (recessive) PMID:10952896; Ubx<HC174B> (recessive) PMID:10952896; Ubx<HC166D.FRT> (recessive) PMID:10952896; 4 more
- Usp7: Usp7<Δ1> PMID:33106424
- exd: exd<EM5> (recessive) PMID:1976570
- Imp: Imp<H149> (recessive) PMID:18282112
- scrib: scrib<dt14> (recessive) PMID:15611336; scrib<1> (somatic clone) PMID:15611336; scrib<ird15> (somatic clone) PMID:15611336; 3 more
- l(3)S000107: l(3)S000107<S026309> (recessive) PMID:9409831; l(3)S000107<S014327> (recessive) PMID:9409831
- sd: sd<G0239>
- l(3)S023450: l(3)S023450<S023450> (recessive) PMID:9409831
- Bcat (Branched chain amino acid transaminase): Bcat<CR00316-TG4.0> PMID:38416643
- ex: ex<e1> (recessive) PMID:8269855
- l(3)S052111b: l(3)S052111b<S052111b> (recessive) PMID:9409831
- l(1)3Bd (lethal (1) 3Bd): l(1)3Bd<2> (recessive) PMID:2499512
- Hr38: Hr38<Y214> PMID:19235727
- Nab2: Nab2<ex3> PMID:21734151
- sti: sti<IV61> (recessive) PMID:16749923; sti<CMV111> (recessive) PMID:16749923
- l(1)G0029: l(1)G0029<G0029>
- wde: wde<EY00884> (recessive) PMID:19750210; wde<TD63> (recessive) PMID:19750210; wde<d06198> (recessive) PMID:19750210
- hfp: hfp<EP3058> (recessive) PMID:14993190
- for: for<0> (recessive) PMID:28007892; for<f0e0> PMID:33944658; for<08112-3> PMID:33944658; 4 more
- dachs: dachs<GC13> PMID:16735478
- Act57B: Act57B<E84K> PMID:25066865
- l(3)S046020b: l(3)S046020b<S046020b> (recessive) PMID:9409831
- fon: fon<MB11923> PMID:27585844
- Mps1: Mps1<PL00781> (recessive) PMID:15556864
- ash1: ash1<22> PMID:29540501
- mtd: mtd<1> PMID:31785787
- Ykt6: Ykt6<L162Q> PMID:38522068
- Pka-R1: Pka-R1<MI00323> PMID:27585844
- l(1)G0376: l(1)G0376<G0376>
- Pex5: Pex5<MI06050> PMID:30389805
- l(3)S083705: l(3)S083705<S083705> (recessive) PMID:9409831
- Treh: Treh<cs1> PMID:32679096
- Eip74EF: Eip74EF<neo24> PMID:18757938; Eip74EF<neo24> PMID:7789275; Eip74EF<1> (recessive) PMID:7789275
- Ant2: Ant2<G0126> (recessive)
- Zn72D: Zn72D<5B1> (recessive); Zn72D<1A14> (recessive)
- CG6650: CG6650<S067006> (recessive) PMID:10767537; CG6650<S067006> (recessive)
- fu: fu<mH63> (recessive) PMID:8155575
- wit: wit<unspecified> (recessive) PMID:7789770; wit<G15> (maternal effect) PMID:11856528; wit<unspecified> PMID:11856529
- Aos1: Aos1<c06048> PMID:22745316
- l(3)S089904: l(3)S089904<S089904> (recessive) PMID:9409831
- l(3)S023825: l(3)S023825<S062112> (recessive) PMID:9409831
- p23: cPges<KO> (recessive) PMID:40344083
- DCP2: DCP2<tb> (recessive) PMID:32591349
- schlank: schlank<G0061>
- abd-A: abd-A<Uab-HH1> (recessive) PMID:12397101
- Gdi: Gdi<AK307> (recessive) PMID:11668674
- l(1)G0265: l(1)G0265<G0265>
- Cdc27: Cdc27<S092309> (recessive)
- Fas2 (Fasciclin 2): Fas2<G0439>
- Pngl: Pngl<PL> (recessive) PMID:35653343
- Ras85D: Ras85D<V12.ey> (temperature conditional) PMID:9389658
- l(3)S002302: l(3)S002302<S002302> (recessive) PMID:9409831
- aay: aay<S042314> (recessive) PMID:9409831; aay<S042314> (recessive) PMID:9409832
- l(3)S143814: l(3)S143814<S143814> (recessive) PMID:9409831
- l(3)S106713: l(3)S106713<S106713> (recessive) PMID:9409831
- Top1: Top1<G0278>
- l(3)77CDd: l(3)77CDd<J8> (recessive) PMID:10581285; l(3)77CDd<D2> (recessive) PMID:10581285; l(3)77CDd<B1> (recessive) PMID:10581285; 3 more
- l(1)EN6: l(1)EN6<1> PMID:27585844
- Cyp303a1: Cyp303a1<ck1> PMID:31422152
- SKIP: SKIP<BG00076> (recessive) PMID:24931409
- crc: crc<1> PMID:32938929
- Mitofilin: Mitofilin<LL02849> (recessive) PMID:28904209
- l(3)S098911b: l(3)S098911b<S098911b> (recessive) PMID:9409831
- l(1)G0226 (lethal (1) G0226): l(1)G0226<G0226>
- Antp: Antp<1> (recessive) PMID:3098627; Antp<72j> PMID:27585844
- kuz: kuz<1405Rev11> (recessive) PMID:9428413
- Diedel: Diedel<Δ2> PMID:35522719
- l(2)gd1: l(2)gd1<d7> PMID:35886850; l(2)gd1<SH0495> PMID:17084358; l(2)gd1<1> (recessive); 1 more
- l(3)S054908: l(3)S054908<S054908> (recessive) PMID:9409831
- Trf2: Trf2<G0295> PMID:18757938; Trf2<G0425> PMID:18757938; Trf2<G0071> PMID:18757938; 2 more
- Cks85A: Cks85A<ex15> PMID:21827746
- slf (schlaff): slf<2L-199-7> (cell non-autonomous, somatic clone) PMID:30926832
- Ipk2: Ipk2<40B> PMID:26647185; Ipk2<20B> (germline clone) PMID:26647185; Ipk2<20B> PMID:26647185
- N: N<M1> PMID:28305769; N<G0215>; N<M3> PMID:28305769
- wg: wg<Act5C.PS> (somatic clone) PMID:15680366
- Polr2A: Polr2A<52con.FLAG> (male) PMID:30765194
- Gld: Gld<n2> PMID:3143620; Gld<n1> PMID:3143620
- l(3)S136613: l(3)S136613<S136613> (recessive) PMID:9409831
- l(3)S099504: l(3)S099504<S099504> (recessive) PMID:9409831
- l(3)S103408: l(3)S103408<S103408> (recessive) PMID:9409831
- l(3)S135107: l(3)S135107<S135107> (recessive) PMID:9409831
- Mdh2 (Malate dehydrogenase 2): Mdh2<2> (recessive) PMID:18757938; Mdh2<16677> (recessive) PMID:18757938; Mdh2<1> (recessive) PMID:18757938
- l(3)S070316: l(3)S070316<S070316> (recessive) PMID:9409831
- l(1)G0287: l(1)G0287<G0287>
- l(3)S135111b: l(3)S135111b<S135111b> (recessive) PMID:9409831
- Upf2: Upf2<14J> (male) PMID:24429422
- CG7497: Pgr<CR01668-TG4.2> PMID:40344083; Pgr<A1> (recessive) PMID:40344083; Pgr<B1> (recessive) PMID:40344083
- Fmr1 (Fragile X messenger ribonucleoprotein 1): Fmr1<EP3517> PMID:20498842; Fmr1<EP3517> (partially) PMID:12086643; Fmr1<Δ113M> (partially) PMID:12086643; 3 more
- cbc: cbc<T7-1> PMID:35132432
- Abi: Abi<Δ20> PMID:21900504
- comt: comt<6> (recessive, heat sensitive) PMID:11333235; comt<4> (recessive, heat sensitive) PMID:11333235
- ND-B17 (NADH dehydrogenase (ubiquinone) B17 subunit): ND-B17<unspecified> (recessive) PMID:2123463
- MED24: MED24<5307> (recessive) PMID:18757938; MED24<1> (recessive) PMID:18757938
- Caf1-55 (Chromatin assembly factor 1, p55 subunit): Caf1-55<long> PMID:21490066
- l(3)S029910: l(3)S029910<S106414> (recessive) PMID:9409831
- cbt: cbt<D41> PMID:33558234
- wake (wide awake): wake<Δ> PMID:25088559
- cnk: cnk<sag32-3> PMID:10906455; cnk<sag13L> PMID:10906455
- l(3)SzB63Cb: l(3)SzB63Cb<S068609> (recessive) PMID:9409831
- hyd: hyd<1> (heat sensitive) PMID:7958417; hyd<hs1> (recessive, heat sensitive)
- Pfdn2: Pfdn2<Δ10> PMID:27025979; Pfdn2<Δ17> PMID:27025979
- heca: heca<Δ84> PMID:30841641; heca<19> PMID:30841641
- Prp16: Prp16<G0491>
- wmd: wmd<KG07581> (recessive)
- CG5003 (uncharacterized protein): CG5003<f02616> PMID:33716667; CG5003<9-1> PMID:33716667
- cic: cic<fet-T6> (recessive) PMID:11714680; cic<7> PMID:35881788
- l(3)psg1: l(3)psg1<4584> (recessive) PMID:18757938; l(3)psg1<1305> (recessive) PMID:18757938; l(3)psg1<3908> (recessive) PMID:18757938
- l(3)ED220-1: l(3)ED220-1<2A3> (recessive); l(3)ED220-1<7A10> (recessive)
- l(1)G0082: l(1)G0082<G0082>
- Shmt: Shmt<m3-5> (male) PMID:36896963
- Ten-m: Ten-m<MI02844> PMID:27585844
- l(3)62Bi: l(3)62Bi<1> (recessive, heat sensitive) PMID:2511069
- LamC: LamC<EX187> PMID:22982669; LamC<EX296> PMID:22982669; LamC<LC10> PMID:22982669; 1 more
- SERCA: SERCA<AF1> (recessive) PMID:10545110
- form3: form3<F958> PMID:40084430
- Eno: Eno<e01615> PMID:27585844
- Ist1 (Ist1): Ist1<51> (cold sensitive) PMID:31412999
- l(3)S142215b: l(3)S142215b<S142215b> (recessive) PMID:9409831
- lmgA: lmgA<03424> PMID:22417125
- Trxr1: Trxr1<G0481> (recessive) PMID:11525742; Trxr1<G0481> PMID:27585844; Trxr1<G0379>
- Nup188: Nup188<10B> (heat sensitive) PMID:32275884; Nup188<6A> (heat sensitive) PMID:32275884
- l(3)S003606: l(3)S003606<S003606> (recessive) PMID:9409831
- LanB2 (Laminin B2): LanB2<e66A5> PMID:3136051
- nej: nej<G0470> PMID:18757938; nej<G0112> PMID:18757938; nej<G0350> PMID:18757938
- ush: ush<VE29> PMID:18773887; ush<VE30> PMID:18773887; ush<Q41> PMID:18773887
- qrt (quartet): qrt<6> (recessive) PMID:17248839; qrt<6> PMID:3143612
- coro: coro<ex8> PMID:27585844; coro<ex8> (recessive) PMID:15090595
- TBPH: TBPH<G2> PMID:24275199; TBPH<Δ23> (recessive) PMID:19379745; TBPH<Δ142> (recessive) PMID:19379745
- Non3 (Novel nucleolar protein 3): Non3<G4706> (recessive)
- Ocrl: Ocrl<Δ3> PMID:29028801
- beta-Spec: β-Spec<G0074>
- timeout: timeout<c01927> (recessive) PMID:20153199; timeout<c06976> (recessive) PMID:20153199; timeout<f00297> (recessive) PMID:20153199; 1 more
- Cchl: Cchl<G6848> PMID:27585844
- eyg: eyg<94-4> (recessive) PMID:12756177
- l(3)S019203: l(3)S019203<S123213> (recessive) PMID:9409831; l(3)S019203<S142601> (recessive) PMID:9409831; l(3)S019203<S136703> (recessive) PMID:9409831
- CG6638: Ivd<CR70183-KO-kG4> PMID:38416643
- H: H<mutNLS3> PMID:31326540; H<attP> PMID:31326540; H<E31> (recessive) PMID:9518521
- l(1)G0175: l(1)G0175<G0175>
- Chchd3: Chchd3<S127408> (recessive) PMID:9409831
- mod: mod<L8> (recessive) PMID:10880488
- E(z): E(z)<14> (recessive) PMID:2341036; E(z)<Trm> (recessive) PMID:11729158
- Vps60: Vps60<9.2> PMID:31412999; Vps60<d08528-f02548> PMID:31412999
- Chro: Chro<60a> PMID:17540360; Chro<109c> PMID:17540360; Chro<17a> PMID:17540360
- dmt: dmt<S048103> (recessive) PMID:9409831; dmt<S048103> (recessive) PMID:9409832
- l(3)LVC73: l(3)LVC73<LVC73> (recessive) PMID:16749923
- Sp1: Sp1<HR> PMID:32738261
- alphaTub84B: αTub84B<K394A> PMID:35081332
- Raf (Raf oncogene): Raf<12> (recessive, heat sensitive) PMID:8375330
- Clamp: Clamp<2> (recessive) PMID:27995349
- Dap160: Dap160<EMS> (recessive) PMID:15260956; Dap160<Δ4> (recessive) PMID:15260956; Dap160<Δ5> (recessive) PMID:15260956
- l(3)S126705: l(3)S126705<S042825> (recessive) PMID:9409831
- l(3)S119601b: l(3)S119601b<S119601b> (recessive) PMID:9409831
- dpp: dpp<s11> PMID:15986479
- lace: lace<k05305> PMID:29761896
- Eip93F: Eip93F<5> (recessive) PMID:22308414; Eip93F<6> (recessive) PMID:22308414; Eip93F<4> (recessive) PMID:22308414; 4 more
- l(3)S036916c: l(3)S036916c<S036916c> (recessive) PMID:9409831
- Tps1: Tps1<k08903> PMID:32679096
- Crk: Crk<ΔattP> (recessive) PMID:31318326
- Smn: Smn<E2> PMID:17353360
- nmo: nmo<DB>
- Myc: Myc<PL35> (recessive) PMID:16260605
- l(3)psg2: l(3)psg2<15203> (recessive) PMID:18757938; l(3)psg2<2300> (recessive) PMID:18757938
- Rab7: Rab7<d1> PMID:27559127
- EMC1: EMC1<655G> PMID:35234901
- Lim1: Lim1<R35.2> (recessive) PMID:11076760; Lim1<R6.2> (recessive) PMID:11076760; Lim1<R32.1> (recessive) PMID:11076760; 9 more
- Ype: Ype<Δ1> (male) PMID:35266526
- betaTub60D: βTub60D<Pin-1> (recessive) PMID:35111755
- Smox: ted<1>; Smox<G0348>
- sd-3: sd-3<10> (recessive) PMID:14504225
- TP53INP (Tumor protein p53 inducible nuclear protein): TP53INP<KO> PMID:20888228
- Nsf2: Nsf2<42> (recessive) PMID:11333235
- TfIIA-S: TfIIA-S<E73> (recessive) PMID:8557194
- l(3)S084210b: l(3)S084210b<S084210b> (recessive) PMID:9409831
- l(3)psg6: l(3)psg6<10202> (recessive) PMID:18757938; l(3)psg6<14416> (recessive) PMID:18757938
- vih: vih<S110501> PMID:22417125; vih<S110501> (recessive) PMID:9409831
- chb: chb<5> (recessive) PMID:12538517
- mxc: mxc<G43> (recessive) PMID:12454071; mxc<G43> (recessive) PMID:28306023
- P5CDh1: P5cdh1<f04633> PMID:25384888
- ema: ema<f07675> (recessive) PMID:20194640
- l(3)S065109: l(3)S065109<S065109> (recessive) PMID:9409831
- l(3)S008702: l(3)S008702<S100409> (recessive) PMID:9409831
- l(3)S050115b: l(3)S050115b<S050115b> (recessive) PMID:9409831
- CTCF: CTCF<E5.5> PMID:17805343; CTCF<attP> PMID:34311130; CTCF<P35.2> PMID:17805343; 4 more
- l(3)psg3: l(3)psg3<4672> (recessive) PMID:18757938; l(3)psg3<3469> (recessive) PMID:18757938
- HisRS: HisRS<G0358>
- Pak: Pak<6> (recessive) PMID:10399914; Pak<5> (recessive) PMID:10399914; Pak<7> (recessive) PMID:10399914; 12 more
- Arp3: Arp3<EP3640> (recessive) PMID:11854308
- scu: scu<KO7> PMID:34199774; scu<KO11> PMID:34199774; scu<D> (recessive) PMID:27131785; 2 more
- pho: pho<1> (recessive) PMID:20627963; pho<b> (recessive) PMID:8313991; pho<c> (recessive) PMID:8313991; 3 more
- DENR: DENR<KO> PMID:32938929
- ph-d: ph-d  PMID:28305632
- Nf-YC: Nf-YC<6Df2> (recessive)
- Rab2: Rab2<Δ1> (recessive) PMID:29940804
- l(3)S113204a: l(3)S113204a<S113204a> (recessive) PMID:9409831
- dsh: dsh<G0267>; dsh<6> (recessive) PMID:8288125
- bs: bs<ex87> (recessive) PMID:8625824; bs<ex53> (recessive) PMID:8625824
- Fkbp14: Fkbp14<EP2019> PMID:23318643; Fkbp14<D58> PMID:23318643
- pros: pros<S044116> (recessive) PMID:9409831
- wek: wek<AM11> PMID:2123463
- Pepck1: Pepck1<Δ84> PMID:25916830
- CG31286 (uncharacterized protein): CG31286<KO> (recessive) PMID:39739532
- l(2)gl: l(2)gl<4> (somatic clone) PMID:15467749; l(2)gl<+tMd> (partially) PMID:3036370
- l(3)63Bh: l(3)63Bh<1> (recessive) PMID:1916243
- Miox (Myo-inositol oxygenase): Miox<f01770> PMID:36835596
- l(3)63Bc: l(3)63Bc<2> (recessive) PMID:1916243; l(3)63Bc<1> (recessive) PMID:1916243; l(3)63Bc<4> (recessive) PMID:1916243; 1 more
- al: al<ice> (recessive) PMID:11076760
- msps: msps<146> PMID:15775959
- l(3)S102211: l(3)S102211<S102211> (recessive) PMID:9409831
- l(3)S047322b: l(3)S047322b<S047322b> (recessive) PMID:9409831
- Uba1: Uba1<B2> (recessive) PMID:23382794
- Mocs2B: Mocs2B<MI07531> PMID:38416643
- Scr: Scr<Wrv5> PMID:9006076; Scr<8> PMID:9006076
- rswl: rswl<2-3> PMID:34199774; rswl<07838> PMID:34199774; rswl<11-10> PMID:34199774
- endos: endos<S067006> (recessive) PMID:9409831
- l(3)S047212b: l(3)S047212b<S047212b> (recessive) PMID:9409831
- Pli: Pli<1> (recessive) PMID:20117206
- l(3)S005916b: l(3)S005916b<S005916b> (recessive) PMID:9409831
- wts: wts<P2> (recessive) PMID:7698644
- nbs: nbs<1> PMID:16710445; nbs<1> PMID:3136051
- Kdm2: Kdm2<DG12810> PMID:25016215
- Hinfp: Hinfp<B> PMID:34620709; Hinfp<2> PMID:34620709
- wkd: wkd<220> PMID:22407366
- mnb: mnb<d419> PMID:39271109
- drosha: drosha<W1123X> PMID:35405010; drosha<Q884X> PMID:35405010; drosha<21K11> PMID:35405010; 1 more
- l(3)S045902: l(3)S045902<S045902> (recessive) PMID:9409831
- WASp: WASp<2> (recessive) PMID:11149916; WASp<1> (recessive) PMID:11149916
- l(3)S048414: l(3)S048414<S048414> (recessive) PMID:9409831
- Fkbp59: Fkbp59<KO> (recessive) PMID:33176138
- NimB1: NimB1<CR02514-TG4.2> PMID:40679075
- sty: sty<F7> (recessive) PMID:10226010; sty<Δ5> (recessive) PMID:10226010; sty<254> (recessive) PMID:10226010; 2 more
- ctp: ctp<G0432>; ctp<G0244a>; ctp<G0153>; 2 more
- l(3)S096404: l(3)S096404<S096404> (recessive) PMID:9409831
- l(1)G0097: l(1)G0097<G0097>
- mldr: mldr<C> (recessive) PMID:27131785; mldr<B> (recessive) PMID:27131785
- sona: sona<18> PMID:27535473; sona<13> PMID:27535473; sona<5> PMID:27535473; 6 more
- Bpt: Bpt<3> (recessive) PMID:1577196; Bpt<1> (recessive) PMID:1577196; Bpt<2> (recessive) PMID:1577196
- l(3)S097907a: l(3)S097907a<S112517a> (recessive) PMID:9409831
- tnc (tenectin): tnc<82> (recessive) PMID:29901439
- tefu: tefu<atm-6> PMID:19240120
- fh (frataxin): fh<1> PMID:27343351
- l(3)S038305: l(3)S038305<S038305> (recessive) PMID:9409831
- sbb: sbb<Eal17> (recessive) PMID:16624911
- ecd: ecd<1> (heat sensitive)
- AGBE: Agbe<FCF-> (somatic clone) PMID:31784520
- fry: fry<MI12326-TG4.1> PMID:38479391
- Rip11: Rip11<G0092>
- hid: hid<05014> PMID:18757938
- fwe: fwe<ΔExtra.EGFP> PMID:35301437
- Glut1: Glut1<S007412> (recessive) PMID:9409831
- br: br<rbp-1> PMID:16204218; br<2Bd> PMID:3129334; br<rbp-1> (recessive) PMID:7720567
- Rala: Rala<G0501>; Rala<G0501> PMID:18757938
- l(1)1Fc: l(1)1Fc<6> PMID:27585844
- l(3)S104104: l(3)S104104<S104104> (recessive) PMID:9409831
- egh: egh<62d18> (recessive) PMID:9012507
- Dll: Dll<17> (recessive) PMID:10603339; Dll<PK> (recessive) PMID:9573046; Dll<1> (recessive) PMID:10603339; 2 more
- Sox100B: Sox100B<d1> (recessive) PMID:32032550; Sox100B<d2> (recessive) PMID:32032550
- flfl: flfl<795> PMID:19204120
- Uba2: Uba2<C3> (recessive) PMID:22745316; Uba2<N2> (recessive) PMID:22745316
- tweek: tweek<2> (recessive) PMID:19640479
- bon: bon<S048706> (recessive) PMID:9409832; bon<S024108> (recessive) PMID:9409831; bon<S024108> (recessive) PMID:9409832; 3 more
- dlg1: dlg1<18> (recessive) PMID:8830775
- ft: ft<4> (recessive); ft<8> (recessive); ft<k07918> (recessive) PMID:9491068
- toy: toy<hdl> PMID:19484263
- rtv: rtv<G17427> PMID:27585844
- l(3)S095812b: l(3)S095812b<S095812b> (recessive) PMID:9409831
- l(3)S146004: l(3)S146004<S146004> (recessive) PMID:9409831
- Ca-alpha1D: Ca-α1D<AR66> (recessive) PMID:9539432
- sgg: sgg<G0263>
- Moe: Moe<G0067>
- Eb1: Eb1<04524> PMID:15591130
- stg: stg<knot> (recessive) PMID:8913753
- bi: bi<omb-3198> PMID:15063183
- l(3)S050110b: l(3)S050110b<S050110b> (recessive) PMID:9409831
- Set2: Set2<1> PMID:30833342
- l(1)G0167: l(1)G0167<G0167>
- Cp190: Cp190<3> PMID:21194420
- gpp: gpp<IN1> (recessive) PMID:15371351
- Nuf2: Nuf2<SH2276> (recessive) PMID:17333235
- Acsl: Acsl<05847> (recessive) PMID:21307243
- sesB: sesB<G0126> (recessive)
- Ran: Ran<G0075>
- dome: dome<G0264>
- e(y)3: e(y)3<G0381>
- Rho1: Rho1<k02107b> PMID:27585844
- B4: B4<k01405> (recessive) PMID:9428413
- east (enhanced adult sensory threshold): east<hop-7> PMID:17540360
- l(3)S001717: l(3)S001717<S001717> (recessive) PMID:9409831
- Kap3: Kap3<G0396>
- l(3)S101310: l(3)S101310<S101310> (recessive) PMID:9409831
- cp: cp<I5> (recessive) PMID:10581285
- omd: omd<EP929> PMID:36641752
- l(3)S148011a: l(3)S148011a<S148011a> (recessive) PMID:9409831
- awd: awd<Krv14>; awd<Krv14> (recessive) PMID:2849580
- Taf4: Taf4<7A8> (recessive)
- Skp2: Skp2<ex9> PMID:21827746
- Drp1: Drp1<KG03815> PMID:34404758
- mt:CoI: mt:CoI<T300I> (heat sensitive) PMID:38242869
- tws (twins): tws<S061805> (recessive) PMID:9409831
- dind: dind<13.1> PMID:32788307
- ida: ida<PL17> (recessive) PMID:16749923
- Snap25: Snap25<132> (recessive) PMID:12242238; Snap25<147> (recessive) PMID:12242238; Snap25<52> (recessive) PMID:12242238; 11 more
- l(3)S030009: l(3)S030009<S030009> (recessive) PMID:9409831
- vib: vib<j5A6> PMID:16684816
- Eps-15: Eps-15<Δ29> PMID:17620409
- Csk: Csk<S030003> (recessive); Csk<S017909> (recessive) PMID:9409831
- tna: tna<S058302> (recessive) PMID:9409831
- Tsen54: Tsen54<MI03405> PMID:35132432
